GO term: negative regulation of cellular response to manganese ion
Species: Caenorhabditis elegans
Database: Gene Ontology annotations
Description: Any process that stops, prevents or reduces the frequency, rate or extent of cellular response to manganese ion.
Identifier: GO:1905803
Synonyms: down regulation of cellular response to manganese; down regulation of cellular response to manganese ion; down-regulation of cellular response to manganese; down-regulation of cellular response to manganese ion; downregulation of cellular response to manganese; downregulation of cellular response to manganese ion
Parent terms: is a negative regulation of cellular process; is a negative regulation of response to stimulus; is a regulation of cellular response to manganese ion
Regulates: negatively regulates cellular response to manganese ion
Aspect: biological process
Evidence codes: IGI genetic interaction; IMP mutant phenotype

Genes annotated directly (7):
- dat-1 (Sodium-dependent dopamine transporter): involved in, IGI with smf-1 PMID:23721876
- ced-3 (Cell death protein 3 subunit p17): involved in, IMP PMID:23721876
- gst-1 (Glutathione S-transferase P): involved in, IGI with wdr-23 PMID:23721876; IGI with jnk-1 PMID:23721876
- csp-1 (Caspase A subunit p16): involved in, IMP PMID:23721876
- smf-1 (NRAMP-like transporter smf-1): involved in, IGI with dat-1 PMID:23721876; IMP PMID:23721876
- wdr-23 (DDB1- and CUL4-associated factor 11 homolog): involved in, IGI with gst-1 PMID:23721876; IMP PMID:23721876
- jnk-1 (Stress-activated protein kinase jnk-1): involved in, IGI with gst-1 PMID:23721876; IMP PMID:23721876
